positive regulation of interleukin-1 production (GO:0032732)
Mus musculus, miEAA, GO Annotations indirect mature

microRNAs (32):
- mmu-miR-1199-5p
- mmu-miR-182-5p
- mmu-miR-669m-5p
- mmu-miR-466f-3p
- mmu-miR-3097-5p
- mmu-miR-466k
- mmu-miR-466m-5p
- mmu-miR-466p-3p
- mmu-miR-466i-5p
- mmu-miR-1964-5p
- mmu-miR-466b-3p
- mmu-miR-466o-3p
- mmu-miR-216b-5p
- mmu-miR-466j
- mmu-let-7e-5p
- mmu-miR-292a-5p
- mmu-miR-1b-5p
- mmu-miR-212-3p
- mmu-miR-466h-5p
- mmu-miR-216a-5p
- mmu-miR-466l-5p
- mmu-miR-27a-3p
- mmu-miR-466c-3p
- mmu-miR-466m-3p
- mmu-miR-340-5p
- mmu-miR-203-3p
- mmu-miR-290a-5p
- mmu-miR-466d-5p
- mmu-miR-142a-3p
- mmu-miR-425-5p
- mmu-miR-9-5p
- mmu-miR-466n-5p
